Therapeutic Target Database, successful target

Drugs by highest clinical status
Approved: Crizanlizumab
Phase 3: Inclacumab; GMI-1070 (inhibitor)
Phase 2/3: CY-1503 (modulator)
Phase 2: SelG1; RPSGL-Ig (inhibitor); BAICALEIN (inhibitor)
Phase 1: PSI-697 (inhibitor)
Discontinued in Phase 2: CDP-850
Discontinued in Phase 1: CY-1787 (modulator); SMART anti-E/P selectin (modulator)
Terminated: PURPUROGALLIN (inhibitor)
Investigative: Efomycine M (inhibitor); 2,3,4-trihydroxybenzoic acid (inhibitor); 1na (inhibitor); O-Sialic Acid (inhibitor); GALLICACID (inhibitor); 2-Methyl-2,4-Pentanediol (inhibitor); Fucose (inhibitor)

Function: Ca(2+)-dependent receptor for myeloid cells that binds to carbohydrates on neutrophils and monocytes. Mediates the interaction of activated endothelial cells or platelets with leukocytes. The ligand recognized is sialyl-Lewis X. Mediates rapid rolling of leukocyte rolling over vascular surfaces during the initial steps in inflammation through interaction with PSGL1.
Synonyms: SELP; PADGEM; Leukocyte-endothelial cell adhesion molecule 3; LECAM3; Granule membrane protein 140; GMP-140; CD62P
Gene: SELP
Target: P-selectin (SELP)
